# decreased adipose tissue

Organism: Homo sapiens
Source: Harmonizome dataset HPO Gene-Disease Associations
Set type: phenotype
Association: gene-phenotype associations by mapping disease genes to disease phenotypes
Measurement: association by data aggregation

Genes (17):
- AGPAT2 (1-acylglycerol-3-phosphate O-acyltransferase 2)
- BSCL2 (BSCL2 lipid droplet biogenesis associated, seipin)
- CAV1 (caveolin 1)
- ERCC2 (ERCC excision repair 2, TFIIH core complex helicase subunit)
- ERCC3 (ERCC excision repair 3, TFIIH core complex helicase subunit)
- ERCC4 (ERCC excision repair 4, endonuclease catalytic subunit)
- ERCC6 (ERCC excision repair 6, chromatin remodeling factor)
- ERCC8 (ERCC excision repair 8, CSA ubiquitin ligase complex subunit)
- GTF2H5 (general transcription factor IIH subunit 5)
- INSR (insulin receptor)
- LMNA (lamin A/C)
- NAA10 (N-alpha-acetyltransferase 10, NatA catalytic subunit)
- PPARG (peroxisome proliferator activated receptor gamma)
- PPP1R3A (protein phosphatase 1 regulatory subunit 3A)
- PSMB8 (proteasome 20S subunit beta 8)
- SKI (SKI proto-oncogene)
- ZMPSTE24 (zinc metallopeptidase STE24)

Link: http://compbio.charite.de/hpoweb/showterm?id=HP:0040063
